Organism: Homo sapiens
Source: Human Reference Atlas ASCT+B tables
Organ: blood pelvis
References: https://doi.org/10.1073/pnas.172384399

Gene markers (6):
- FCRLA (Fc receptor like A)
- TCL1A (TCL1 family AKT coactivator A)
- SOX4 (SRY-box transcription factor 4)
- CD24 (CD24 molecule)
- IGLL5 (immunoglobulin lambda like polypeptide 5)
- BCL7A (BAF chromatin remodeling complex subunit BCL7A)

Protein markers (10):
CD21+, CD22+, CD38+, CD19+, CD5+, CD24+, CD20+, IgD+, CD10+, CD27-

Cell type: transitional B cell, blood pelvis
Located in: Blood
